Organism: Mus musculus
Source: miEAA, GO Annotations indirect mature

microRNAs (109):
- mmu-miR-410-3p
- mmu-miR-741-3p
- mmu-miR-466l-3p
- mmu-miR-34b-5p
- mmu-miR-20a-5p
- mmu-miR-124-3p
- mmu-let-7f-5p
- mmu-miR-302a-3p
- mmu-miR-344e-3p
- mmu-miR-16-5p
- mmu-miR-15a-5p
- mmu-miR-466f-3p
- mmu-miR-105
- mmu-miR-1896
- mmu-miR-3473c
- mmu-let-7g-5p
- mmu-miR-199b-3p
- mmu-miR-425-5p
- mmu-miR-302d-3p
- mmu-miR-298-5p
- mmu-miR-3095-5p
- mmu-miR-5125
- mmu-miR-466m-3p
- mmu-miR-466i-3p
- mmu-miR-3080-3p
- mmu-miR-290a-5p
- mmu-miR-146a-5p
- mmu-miR-130b-3p
- mmu-miR-202-3p
- mmu-miR-181a-5p
- mmu-miR-295-3p
- mmu-miR-20b-5p
- mmu-miR-129-1-3p
- mmu-let-7b-5p
- mmu-miR-3072-3p
- mmu-miR-3092-3p
- mmu-miR-17-5p
- mmu-let-7d-5p
- mmu-miR-706
- mmu-miR-297a-5p
- mmu-let-7e-5p
- mmu-miR-106a-5p
- mmu-miR-3106-5p
- mmu-miR-301b-3p
- mmu-miR-302b-3p
- mmu-miR-3102-5p
- mmu-miR-98-5p
- mmu-miR-5127
- mmu-miR-3110-5p
- mmu-miR-873a-5p
- mmu-miR-546
- mmu-miR-93-5p
- mmu-miR-511-5p
- mmu-miR-340-5p
- mmu-miR-532-5p
- mmu-miR-539-3p
- mmu-miR-17-3p
- mmu-miR-499-5p
- mmu-miR-24-3p
- mmu-miR-1946b
- mmu-miR-1943-5p
- mmu-miR-10b-5p
- mmu-let-7a-5p
- mmu-miR-466o-3p
- mmu-miR-3085-3p
- mmu-miR-126a-3p
- mmu-miR-181b-5p
- mmu-miR-1961
- mmu-miR-669b-5p
- mmu-miR-324-3p
- mmu-miR-1892
- mmu-miR-1199-5p
- mmu-miR-3473a
- mmu-let-7i-5p
- mmu-miR-19b-3p
- mmu-miR-381-3p
- mmu-miR-3064-5p
- mmu-miR-185-5p
- mmu-miR-669f-3p
- mmu-miR-541-5p
- mmu-miR-148a-3p
- mmu-miR-1b-3p
- mmu-miR-362-3p
- mmu-miR-291a-3p
- mmu-miR-294-3p
- mmu-miR-323-5p
- mmu-miR-339-5p
- mmu-miR-1946a
- mmu-miR-34c-5p
- mmu-miR-329-3p
- mmu-miR-375-3p
- mmu-miR-129-2-3p
- mmu-miR-150-5p
- mmu-miR-1894-5p
- mmu-miR-7a-5p
- mmu-miR-103-3p
- mmu-miR-758-3p
- mmu-miR-882
- mmu-miR-709
- mmu-miR-344d-3p
- mmu-miR-124-5p
- mmu-let-7c-5p
- mmu-miR-292a-5p
- mmu-miR-138-5p
- mmu-miR-129-5p
- mmu-miR-208a-5p
- mmu-miR-29b-2-5p
- mmu-miR-10a-5p
- mmu-miR-29b-3p

microRNA set: negative regulation of cell-cell adhesion (GO:0022408)
